# negative regulation of non-canonical NF-kappaB signal transduction

Organism: Rattus norvegicus
Source: Gene Ontology annotations
Aspect: biological process
Evidence codes: IBA biological aspect of ancestor; IDA direct assay; IEA electronic annotation; IGI genetic interaction; IMP mutant phenotype; ISO sequence orthology; ISS sequence or structural similarity

Any process that stops, prevents or reduces the frequency, rate or extent of non-canonical NF-kappaB signaling cascade.

Genes annotated directly (10):
- Nlrp3 (NLR family, pyrin domain containing 3): involved in, IBA; ISO
- Mir132 (microRNA 132): involved in, IGI with RNAcentral:URS0000028BB8_10116 (part of negative regulation of cellular response to oxidative stress) PMID:29207094; IGI with RNAcentral:URS00006054DA_10116 (part of negative regulation of cellular response to oxidative stress) PMID:29207094
- Uaca (uveal autoantigen with coiled-coil domains and ankyrin repeats): involved in, IBA; ISO
- Ndufc2 (NADH:ubiquinone oxidoreductase subunit C2): involved in, IMP PMID:26888427
- Nlrp12 (NLR family, pyrin domain containing 12): involved in, IBA; IEA; ISO
- Capn1 (calpain 1): involved in, IMP PMID:21415394
- Zc3h12a (zinc finger CCCH type containing 12A): involved in, ISS; IEA; ISO
- Mir149 (microRNA 149): involved in, IDA (happens during cellular response to tumor necrosis factor) PMID:28627609
- Mir21 (microRNA 21): involved in, IDA (has input Rela; part of cellular response to hydrogen peroxide; occurs in cardiac muscle cell; occurs in neonate stage) PMID:24237305; ISO
- Mir494 (microRNA 494): involved in, IDA PMID:32308116

Genes annotated directly: involved in, IEA; ISO (7):
Adgrg3, Adipor1, Fbxw11, Ifi35, Nlrc3, Spi1, Traf1

Genes annotated directly: involved in, ISO (15):
Bcl3, C1qtnf3, Cpne1, Ddx3x, Foxj1, Hdac7, Mir29b-3, Mir29b1, Mir29b2, Mkrn2, Nfkbia, Nlrp2, Nmi, Rela, Trim15

Genes annotated directly: acts upstream of or within, ISO (4):
Peli1, Litaf, Rassf2, Mir27b

Genes annotated directly: involved in, ISS; ISO (5):
Ccn3, Cyld, Dab2ip, Ppm1a, Ppm1b

Genes annotated directly: acts upstream of, ISO (5):
Mir9-3, Mir9-1, Mir204, Mir15b, Mir9-2

Identifier: GO:1901223
Synonyms: down regulation of NIK/NF-kappaB cascade; down regulation of non-canonical NF-KB signaling; down regulation of noncanonical NF-kappaB signaling; down regulation of noncanonical nuclear factor kappaB (NF-kappaB) pathway; down-regulation of NIK/NF-kappaB cascade; down-regulation of non-canonical NF-KB signaling
Parent terms: is a regulation of non-canonical NF-kappaB signal transduction; is a negative regulation of intracellular signal transduction
Regulates: negatively regulates non-canonical NF-kappaB signal transduction
